GO term: nonribosomal peptide biosynthetic process
Species: Rattus norvegicus
Database: Gene Ontology annotations
Description: The biosynthetic process in which peptide bond formation occurs in the absence of the translational machinery. Examples include the synthesis of antibiotic peptides, and glutathione.
Identifier: GO:0019184
Synonyms: non-ribosomal peptide biosynthesis; non-ribosomal peptide biosynthetic process; non-ribosomal peptide formation; non-ribosomal peptide synthesis; nonribosomal peptide anabolism; nonribosomal peptide biosynthesis
Parent terms: is a peptide biosynthetic process
Child terms with annotated genes: glutathione biosynthetic process (9); siderophore biosynthetic process (1); amino acid activation for nonribosomal peptide biosynthetic process (1)
Aspect: biological process
Evidence codes: IEA electronic annotation; ISO sequence orthology

Genes annotated directly (1):
- Cndp2 (carnosine dipeptidase 2): involved in, IEA; ISO

Further genes annotated to more specific terms (11):
- Aasdh (aminoadipate-semialdehyde dehydrogenase)
- Bdh2 (3-hydroxybutyrate dehydrogenase 2)
- Cryaa (crystallin, alpha A)
- Gclc (glutamate-cysteine ligase, catalytic subunit)
- Gclm (glutamate cysteine ligase, modifier subunit)
- Ggt1 (gamma-glutamyltransferase 1)
- Gss (glutathione synthetase)
- Hagh (hydroxyacyl glutathione hydrolase)
- Mgst2 (microsomal glutathione S-transferase 2)
- Slc1a1 (solute carrier family 1 member 1)
- Slc1a2 (solute carrier family 1 member 2)
